Organism: Candida albicans SC5314
Source: Candida Genome Database phenotype annotations

Genes whose perturbation gives this phenotype (1):
- GIT1 (Git1p): null, homozygous diploid, classical genetics PMID:21984707

Phenotype: utilization of phosphorus source: decreased (glycerophosphoinositol)
Parent terms: is a utilization of phosphorus source: decreased
